Organism: Saccharomyces cerevisiae S288C
Source: Saccharomyces Genome Database phenotype annotations

Genes whose perturbation gives this phenotype (2):
- INP53 (phosphatidylinositol-3-/phosphoinositide 5-phosphatase INP53): null, classical genetics, spores yield small colonies, which grow normally upon restreak PMID:9560389
- CDC25 (Ras family guanine nucleotide exchange factor CDC25): reduction of function, classical genetics PMID:16549685

Further genes annotated to more specific terms (1):
SUM1

Phenotype: spore germination: abnormal
The production of viable cells arising from sexual spores.
Child terms with annotated genes: spore germination: abnormal (acetate) (1)
